Organism: Dictyostelium discoideum
Source: Gene Ontology annotations
Aspect: molecular function
Evidence codes: IBA biological aspect of ancestor

Genes annotated directly (1):
- rmp (RNA polymerase II subunit 5-mediating protein): enables, IBA

Further genes annotated to more specific terms (3):
- DDB_G0270118 (hypothetical protein)
- DDB_G0283571 (hypothetical protein)
- dpiA

GO term: phosphatase inhibitor activity
Binds to and stops, prevents or reduces the activity of a phosphatase.
Identifier: GO:0019212
Parent terms: is a enzyme inhibitor activity; is a phosphatase regulator activity
Child terms with annotated genes: protein phosphatase inhibitor activity (3)
